Organism: Homo sapiens
Source: Enrichr library GeDiPNet 2023
Set type: genes associated with a disease
Resource: http://gedipnet.bicnirrh.res.in/

Genes (22):
- ABCB4 (ATP binding cassette subfamily B member 4)
- ABCG8 (ATP binding cassette subfamily G member 8)
- BAZ2B (bromodomain adjacent to zinc finger domain 2B)
- CA10 (carbonic anhydrase 10 (inactive))
- DACH1 (dachshund family transcription factor 1)
- DELEC1 (deleted in esophageal cancer 1)
- FRMD4A (FERM domain containing 4A)
- GNA14 (G protein subunit alpha 14)
- GUSBP11 (GUSB pseudogene 11)
- HMCN1 (hemicentin 1)
- L3MBTL4 (L3MBTL histone methyl-lysine binding protein 4)
- MIR3667HG (MIR3667 host gene)
- MIR646HG (MIR646 host gene)
- MYO10 (myosin X)
- MYPN (myopalladin)
- SGCZ (sarcoglycan zeta)
- SH2D4B (SH2 domain containing 4B)
- STX12 (syntaxin 12)
- TANC1 (tetratricopeptide repeat, ankyrin repeat and coiled-coil containing 1)
- TMEM114 (transmembrane protein 114)
- TNC (tenascin C)
- ZNF28 (zinc finger protein 28)

Gene list: Cholecystolithiasis
